positive regulation of phospholipid translocation
Mus musculus, Gene Ontology annotations

Any process that increases the frequency, rate or extent of the translocation, or flipping, of phospholipid molecules from one monolayer of a membrane bilayer to the opposite monolayer.

Identifier: GO:0061092
Parent terms: is a positive regulation of cellular component organization; is a regulation of phospholipid translocation; is a positive regulation of phospholipid transport
Regulates: positively regulates phospholipid translocation
Child terms with annotated genes: positive regulation of phosphatidylserine exposure on apoptotic cell surface (2)
Aspect: biological process
Evidence codes: IDA direct assay; IEA electronic annotation; ISO sequence orthology; ISS sequence or structural similarity

Genes annotated directly (4):
- Abcb4 (ATP-binding cassette, sub-family B member 4): involved in, ISS; IEA; ISO
- Atp8a1 (ATPase phospholipid transporting 8A1): involved in, IDA PMID:22007859; IEA
- Atp8a2 (ATPase, aminophospholipid transporter-like, class I, type 8A, member 2): involved in, IDA PMID:22912588; IEA
- Cdc50a (cell division cycle 50 P4-ATPase accessory subunit A): involved in, IEA; ISO

Further genes annotated to more specific terms (2):
- Fasl (Fas ligand)
- Xrcc4 (X-ray repair complementing 4)
